# positive regulation of RNA metabolic process

Organism: Saccharomyces cerevisiae S288C
Source: Gene Ontology annotations
Aspect: biological process
Further genes annotated only to more specific terms: 445
Evidence codes: IEA electronic annotation

Any process that activates or increases the frequency, rate or extent of the chemical reactions and pathways involving RNA.

Genes annotated directly (1):
- MOT2 (CCR4-NOT core ubiquitin-protein ligase subunit MOT2): involved in, IEA

Identifier: GO:0051254
Synonyms: positive regulation of RNA metabolism; up regulation of RNA metabolic process; up-regulation of RNA metabolic process; upregulation of RNA metabolic process
Parent terms: is a positive regulation of macromolecule metabolic process; is a regulation of RNA metabolic process
Regulates: positively regulates RNA metabolic process
Child terms with annotated genes: RNA destabilization (55); positive regulation of RNA biosynthetic process (394); positive regulation of mRNA metabolic process (62); positive regulation of tRNA metabolic process (1); positive regulation of rRNA processing (3)
